Gene list: 17428335-tableS5b
Species: Homo sapiens
Database: Harmonizome dataset GeneSigDB Published Gene Signatures
Study: PMID:17428335
Link: http://genesigdb.org/genesigdb/signaturedetail.jsp?signatureId=17428335-tableS5b
Set type: PubMedID
Association: gene-PubMedID associations by PubMedID of publication reporting gene signature
Measurement: association by data aggregation

Genes (43):
- AARS1 (alanyl-tRNA synthetase 1)
- ART4 (ADP-ribosyltransferase 4 (inactive) (Dombrock blood group))
- ATP6V0E1 (ATPase H+ transporting V0 subunit e1)
- BIRC5 (baculoviral IAP repeat containing 5)
- BRCA2 (BRCA2 DNA repair associated)
- CALU (calumenin)
- CD3D (CD3 delta subunit of T-cell receptor complex)
- CDH1 (cadherin 1)
- CDH15 (cadherin 15)
- DHRS4 (dehydrogenase/reductase 4)
- GALK1 (galactokinase 1)
- GLDC (glycine decarboxylase)
- GMFB (glia maturation factor beta)
- GNAL (G protein subunit alpha L)
- GNAS (GNAS complex locus)
- GREM1 (gremlin 1, DAN family BMP antagonist)
- GTPBP4 (GTP binding protein 4)
- H2AZ1 (H2A.Z variant histone 1)
- HNRNPAB (heterogeneous nuclear ribonucleoprotein A/B)
- HPN (hepsin)
- HSPE1 (heat shock protein family E (Hsp10) member 1)
- HSPH1 (heat shock protein family H (Hsp110) member 1)
- ITGA9 (integrin subunit alpha 9)
- ITGB1BP1 (integrin subunit beta 1 binding protein 1)
- KIFAP3 (kinesin associated protein 3)
- KPNA2 (karyopherin subunit alpha 2)
- LTBR (lymphotoxin beta receptor)
- MAD2L1 (mitotic arrest deficient 2 like 1)
- MICU2 (mitochondrial calcium uptake 2)
- MTFR1 (mitochondrial fission regulator 1)
- NRG1 (neuregulin 1)
- PIK3CA (phosphatidylinositol-4,5-bisphosphate 3-kinase catalytic subunit alpha)
- PLAG1 (PLAG1 zinc finger)
- PSMD12 (proteasome 26S subunit, non-ATPase 12)
- PTP4A1 (protein tyrosine phosphatase 4A1)
- RAB22A (RAB22A, member RAS oncogene family)
- SLC2A1 (solute carrier family 2 member 1)
- TAL1 (TAL bHLH transcription factor 1, erythroid differentiation factor)
- TDG (thymine DNA glycosylase)
- TFAP2C (transcription factor AP-2 gamma)
- TIMP2 (TIMP metallopeptidase inhibitor 2)
- YWHAQ (tyrosine 3-monooxygenase/tryptophan 5-monooxygenase activation protein theta)
- ZNF217 (zinc finger protein 217)
